# increased size of the presumptive midbrain-hindbrain boundary

Organism: Xenopus tropicalis
Source: Xenbase phenotype annotations

An increase in the size of the presumptive midbrain-hindbrain boundary.

Genes whose perturbation gives this phenotype (1):
- ddx3x (DEAD-box helicase 3 X-linked): mRNA injection PMID:33318149

Identifier: XPO:0130428
Synonyms: enlarged presumptive midbrain-hindbrain boundary
